Organism: Schizosaccharomyces pombe
Source: PomBase single-locus phenotype annotations

Genes whose perturbation gives this phenotype (3):
- pgr1 (glutathione reductase Pgr1;glutathione-disulfide reductase Pgr1): pgr1+ (wild_type, Knockdown, Enzyme assay data) PMID:16950927
- gpx1 (H2O2 scavenger glutathione peroxidase Gpx1): gpx1delta (deletion, Enzyme assay data) PMID:18162174
- grx5 (monothiol glutaredoxin Grx5): grx5delta (deletion, Enzyme assay data) PMID:20085751

Phenotype: decreased sulfite reductase activity
A molecular function phenotype in which the observed rate of sulfite reductase activity is decreased.
Identifier: FYPO:0003949
Synonyms: decreased sulphite reductase activity; reduced sulfite reductase activity
Parent terms: is a decreased catalytic activity; is a abnormal sulfite reductase activity
